Organism: Homo sapiens
Source: miEAA, miRBase Pubmed precursor

microRNAs (64):
hsa-mir-3186, hsa-mir-3158-2, hsa-mir-3911, hsa-mir-3909, hsa-mir-3910-1, hsa-mir-3923, hsa-mir-2114, hsa-mir-3917, hsa-mir-3200, hsa-mir-3918, hsa-mir-3167, hsa-mir-3915, hsa-mir-3138, hsa-mir-3914-2, hsa-mir-2277, hsa-mir-2115, hsa-mir-3116-2, hsa-mir-3158-1, hsa-mir-3689b, hsa-mir-3926-1, hsa-mir-3180-1, hsa-mir-1273c, hsa-mir-3679, hsa-mir-3171, hsa-mir-3689a,
hsa-mir-3175, hsa-mir-3920, hsa-mir-3129, hsa-mir-3907, hsa-mir-3179-1, hsa-mir-3928, hsa-mir-3914-1, hsa-mir-2682, hsa-mir-2355, hsa-mir-3929, hsa-mir-3913-1, hsa-mir-3924, hsa-mir-3144, hsa-mir-3121, hsa-mir-3130-1, hsa-mir-3126, hsa-mir-3926-2, hsa-mir-3124, hsa-mir-3130-2, hsa-mir-3913-2, hsa-mir-3150b, hsa-mir-3925, hsa-mir-3921, hsa-mir-3180-5, hsa-mir-3919,
hsa-mir-3916, hsa-mir-3912, hsa-mir-514b, hsa-mir-1908, hsa-mir-3152, hsa-mir-3149, hsa-mir-3908, hsa-mir-3910-2, hsa-mir-3927, hsa-mir-3605, hsa-mir-676, hsa-mir-3140, hsa-mir-3922, hsa-mir-3180-4

microRNA set: 20224791
